Organism: Homo sapiens
Source: Harmonizome dataset GO Biological Process Annotations 2015
Set type: biological process

Genes (45):
- APOA5 (apolipoprotein A5)
- APOC3 (apolipoprotein C3)
- STAR (steroidogenic acute regulatory protein)
- CFTR (CF transmembrane conductance regulator)
- VPS4B (vacuolar protein sorting 4 homolog B)
- NPC1L1 (NPC1 like intracellular cholesterol transporter 1)
- LIPG (lipase G, endothelial type)
- LCAT (lecithin-cholesterol acyltransferase)
- ABCG8 (ATP binding cassette subfamily G member 8)
- APOF (apolipoprotein F)
- NPC1 (NPC intracellular cholesterol transporter 1)
- ABCA7 (ATP binding cassette subfamily A member 7)
- ARV1 (ARV1 fatty acid homeostasis modulator)
- APOE (apolipoprotein E)
- ABCA13 (ATP binding cassette subfamily A member 13)
- APOB (apolipoprotein B)
- ABCG5 (ATP binding cassette subfamily G member 5)
- ABCA5 (ATP binding cassette subfamily A member 5)
- APOA2 (apolipoprotein A2)
- NPC2 (NPC intracellular cholesterol transporter 2)
- APOC2 (apolipoprotein C2)
- CETP (cholesteryl ester transfer protein)
- NUS1 (NUS1 dehydrodolichyl diphosphate synthase subunit)
- MSR1 (macrophage scavenger receptor 1)
- APOA1 (apolipoprotein A1)
- PNLIP (pancreatic lipase)
- ABCA4 (ATP binding cassette subfamily A member 4)
- ABCA12 (ATP binding cassette subfamily A member 12)
- APOC1 (apolipoprotein C1)
- CAV1 (caveolin 1)
- APOM (apolipoprotein M)
- ABCG1 (ATP binding cassette subfamily G member 1)
- OSBPL5 (oxysterol binding protein like 5)
- STX12 (syntaxin 12)
- CD36 (CD36 molecule (CD36 blood group))
- SOAT1 (sterol O-acyltransferase 1)
- CLU (clusterin)
- ABCA1 (ATP binding cassette subfamily A member 1)
- LDLR (low density lipoprotein receptor)
- LIPC (lipase C, hepatic type)
- STARD3 (StAR related lipid transfer domain containing 3)
- AKR1C1 (aldo-keto reductase family 1 member C1)
- SOAT2 (sterol O-acyltransferase 2)
- SCARB1 (scavenger receptor class B member 1)
- ABCG4 (ATP binding cassette subfamily G member 4)

Gene list: sterol transport
The directed movement of sterols into, out of or within a cell, or between cells, by means of some agent such as a transporter or pore. Sterols are steroids with one or more hydroxyl groups and a hydrocarbon side-chain in the molecule. (Gene Ontology, GO_0015918)
Link: http://amigo.geneontology.org/amigo/term/GO:0015918
